Organism: Drosophila melanogaster
Source: Alliance of Genome Resources disease annotations
Evidence codes: IEA electronic annotation

Associated genes (1):
- Nrg (Neuroglian): implicated via orthology, IEA based on L1CAM (Hsa), L1cam (Rno)

Disease: X-linked congenital hydrocephalus
A congenital hydrocephalus that has material basis in homozygous mutation in the L1CAM gene on chromosome Xq28. Additional features include stenosis of the aqueduct of Sylvius, adducted thumbs, spastic paraparesis and impaired intellectual development.
Identifier: DOID:0070686
Synonyms: HSAS; HSAS1; HYCX; hydrocephalus due to aqueductal stenosis; hydrocephalus due to congenital stenosis of aqueduct of sylvius; hydrocephalus, X-linked
Parent terms: is a congenital hydrocephalus; is a X-linked recessive disease
